Organism: Arabidopsis thaliana
Source: Gene Ontology annotations
Aspect: molecular function
Evidence codes: IBA biological aspect of ancestor; IDA direct assay; IEA electronic annotation; IPI physical interaction

Genes annotated directly (6):
- NTF2B (nuclear transport factor 2B): enables, IPI with RANGAP1 PMID:16428596; IEA
- NTF2A (nuclear transport factor 2A): enables, IPI with RANGAP1 PMID:16428596; IEA
- MYA2 (myosin 2): enables, IPI with ATFP8, RABC2A PMID:18703495
- REP (Rab escort protein): enables, IDA PMID:15854662
- REN1: enables, IPI with ROP1 PMID:19108776
- PI-4KBETA1 (phosphatidylinositol 4-OH kinase beta1): enables, IPI with RABA4B PMID:16567499

Genes annotated directly: enables, IEA (20):
AT1G26170, AT2G39805, AT2G46520, AT3G05280, AT3G08943, AT3G08960, AT3G17340, AT3G59020, AT4G27640, AT5G06120, AT5G27490, AT5G53480, MOS14, NTL, PIR121, PSD, SAD2, TRN1, XPO1A, XPO1B

Genes annotated directly: enables, IBA (6):
GDAP1, AT3G14910, VPS9B, GC4, VPS9A, AT1G19880

GO term: small GTPase binding
Binding to a small monomeric GTPase.
Identifier: GO:0031267
Parent terms: is a GTPase binding
